# regulation of glycolytic process

Organism: Gallus gallus
Source: Gene Ontology annotations
Aspect: biological process
Evidence codes: IBA biological aspect of ancestor; IEA electronic annotation

Any process that modulates the frequency, rate or extent of glycolysis.

Genes annotated directly (2):
- PRKAG1 (protein kinase AMP-activated non-catalytic subunit gamma 1): involved in, IBA
- PRKAG2 (protein kinase AMP-activated non-catalytic subunit gamma 2): involved in, IBA; IEA

Genes annotated directly: involved in, IEA (6):
EIF6, EP300, HIF1A, JMJD8, OGT, SLC2A6

Further genes annotated to more specific terms (21):
AAED1 APP CBFA2T3 FBP1 FLCN GPR50 IGF1 INSR MLXIPL MTNR1A MTNR1B NCOR1 P2RX7 PFKFB1 PPARA PPP2CA PSEN1 SRC TIGAR TRIM63 UCHL1

Identifier: GO:0006110
Synonyms: regulation of glycolysis involved in cellular glucose homeostasis
Parent terms: is a regulation of purine nucleotide catabolic process; is a regulation of generation of precursor metabolites and energy; is a regulation of carbohydrate catabolic process; is a regulation of ATP metabolic process
Regulates: regulates glycolytic process
Child terms with annotated genes: negative regulation of glycolytic process (12); positive regulation of glycolytic process (9)
